Organism: Xenopus tropicalis
Source: Alliance of Genome Resources disease annotations
Evidence codes: IEA electronic annotation

Associated genes (1):
- septin12 (septin 12): implicated via orthology, IEA based on SEPTIN12 (Hsa)

Disease: spermatogenic failure 10
A spermatogenic failure that is characterized by defects in the annulus or the ring-like structure located at the distal end of the flagellar midpiece the autosomal dominant inheritance of that has material basis in mutation in the SEPT12 gene on chromosome 16p13.
Identifier: DOID:0070178
Synonyms: spermatogenic failure with defective sperm annulus; SPGF10
Parent terms: is a autosomal dominant disease; is a spermatogenic failure
